Gene list: CBC641 (CC2D1B)
Species: Homo sapiens
Database: Harmonizome dataset NURSA Protein Complexes
Set type: protein complex
Association: protein-protein complex associations by identification of protein in complex recovered using IP-MS
Measurement: protein complex by immuno-precipitation followed by mass spectrometry

Genes (245):
ACAT1, ACTG1, ACTG2, AKTIP, ALYREF, ANK2, API5, ARID4B, ARL1, ARMC7, ATAD5, B3GLCT, BAZ1A, CACNA1D, CC2D1B, CCT2, CCT6A, CDC5L, CDCA5, CHD4, CHD5, CHTOP, CKAP5, CNOT1, COIL,
COX4I1, CPD, CSNK2A1, DDIT4, DDX17, DDX21, DDX39A, DDX3X, DDX3Y, DDX46, DDX5, DDX52, DHX15, DHX9, DNAH1, DNAH8, DNM2, DNTTIP1, DSP, EEF1A1, EEF1A2, EFTUD2, EHMT2, EIF2B1, EIF2B2,
EIF2B3, EIF2B4, EIF2B5, EIF2S1, EIF2S2, EIF2S3, EIF4A2, EIF4A3, EIF4G1, EIF6, ELAVL1, EPS15L1, EVI5, EXOSC10, EXOSC2, EXOSC9, FHIP1A, FIP1L1, FNBP4, FNDC11, GCN1, GMIP, GOLGB1, GTF2I, GTF3C1,
GTF3C2, GTF3C3, GTF3C4, GTF3C5, GTF3C6, GTPBP4, H1-10, H1-6, H2AC7, HDAC1, HDAC2, HELLS, HLTF, HNRNPA1, HNRNPC, HNRNPK, HNRNPR, HNRNPU, HOMEZ, HOOK1, HRNR, HSP90AA1, HSP90AB1, HSPA1B, HSPA1L,
HSPA2, HSPA5, HSPA6, HSPA8, HSPA9, HSPB1, IGFBP3, ILF2, ILF3, INTS1, IQGAP1, JUP, KCNK10, KHDRBS1, KIF23, KNL1, KPNA1, KPNB1, LDB2, LENG9, LGALS7B, LMNA, LONP1, MAD1L1, MAD2L1,
MATR3, MED30, MFSD6L, MIDEAS, MKI67, MOB1A, MTA2, MYBBP1A, MYH1, MYH9, NELFCD, NEXN, NOLC1, NOP2, NOP58, NPM1, NUCLEOLIN, NUDT21, NUMA1, PARP1, PBRM1, PCBP1, PCBP2, PCBP3, PDS5A,
PKP3, POLR1A, POLR1B, POLR1C, POLR1E, POLR1G, POLR2E, PRDX1, PRDX2, PRDX6, PRPF19, PRPF40A, PTBP1, PUF60, RACGAP1, RAVER1, RBBP7, RBM25, RBM28, RBM39, RBMX, RFC1, RFC2, RFC3, RFC4,
RFC5, RPA2, RPL10, RPL10A, RPL11, RPL13, RPL13A, RPL15, RPL18, RPL19, RPL21, RPL3, RPL4, RPL7A, RPL8, RPLP0, RPLP2, RPRD2, RPS3, RPS3A, RPS4Y1, RPS8, RRM2, RRM2B, RRP9,
RUVBL1, RUVBL2, SCAF11, SCAF8, SCN10A, SEPTIN9, SHOC1, SLC2A5, SMARCA4, SMARCA5, SMARCC2, SNX25, SPAM1, SPATA31E1, SPTBN1, STK25, STRBP, SYMPK, TCOF1, THSD1, TOP1, TOP2A, TOP2B, TPX2, TRIM28,
TRIP13, TTK, TUBA1C, TUBA3E, TUBA4A, TUBB, TUBB2A, TUBB3, TUBB4B, TUBB6, TUBB7P, TYMP, U2AF1, U2AF2, U2SURP, UBA52, UBR5, XPO1, XRCC6, ZNF618
